Organism: Homo sapiens
Source: miEAA, miRTarBase mature

microRNAs (15):
hsa-miR-148b-3p hsa-miR-181a-5p hsa-miR-148a-3p hsa-miR-34a-5p hsa-miR-766-3p hsa-miR-504-5p hsa-miR-15b-5p hsa-miR-365a-3p hsa-miR-1-3p hsa-miR-30a-5p hsa-miR-128-3p hsa-miR-122-5p hsa-miR-7-5p hsa-miR-298 hsa-miR-214-3p

microRNA set: BAX
